Curated Gene Ontology annotations of one organism
Evidence codes: ISS sequence or structural similarity

5'-3' RNA polymerase activity (molecular function, GO:0034062)
- rpoC1 (DNA-directed RNA polymerase subunit gamma): enables, ISS

plasma membrane-derived thylakoid membrane (cellular component, GO:0031676)
- pcb (Chlorophyll a/b light-harvesting protein Pcb): located in, ISS
- isiA (Iron stress-induced chlorophyll-binding protein): located in, ISS

Organism: Fischerella muscicola
